16166618-SuppTable4
Mus musculus, Enrichr library GeneSigDB

Study: PMID:16166618
Set type: gene signatures transcribed from tables of published papers
Resource: https://pubmed.ncbi.nlm.nih.gov/22110038/

Genes (1725):
Slc6a8, RP23-451K12.3, Fhit, Pde2a, Mlph, Tfpi, RP23-459K15.9, Rgl1, Tmcc1, Celf4, Pvr, Abcb1b, H3c4, Nars1, Coa5, AC125202.1, Fut7, Fbxo32, Fgd2, Atp13a3, Retnla, Pag1, Mex3c, Anxa7, Atg12,
Pom121, Suclg2, Crtap, Nek2, Uxs1, Ppp1r3b, Tlr13, Cd33, Prag1, Tubb2a, Nedd4l, Psmd8, Stxbp6, Akr1c12, Tanc2, H2-Ob, RP23-320E6.5, Ggt5, Sftpc, Rbm7, Lypla1, Plekhg1, Cd209d, Tmem35b, Clec2g,
Dctn4, Dcakd, Per2, Mcoln2, Kazald1, Cd93, Tax1bp3, B3gnt5, Eya4, Mid1ip1, Parvg, Smpd1, Ezh2, Cmtm7, Ptrh1, Cers5, Igflr1, Top2a, Ptgfrn, Fbxl14, Mcam, Phyhd1, Hepacam2, Atp6v1a, Dexi,
Igkc, Abtb2, Ca13, Dna2, Fez2, Havcr2, Arap2, Oaz2, Prkx, Evi2a, Ogdh, Iqgap2, Tipin, Itpr2, Hbegf, AC165151.1, Cpd, Ubr1, Orm1, Nudt12, Stk10, Antxr2, Crem, Fam149a, Tbc1d30,
Golm1, Dipk2a, Tnrc6b, Npas2, Lpar6, Usp18, Klk8, Nap1l1, St8sia4, Grk3, S1pr3, Cmtm3, Flnb, Rad51, Fgfr1, Rassf5, Acvr1b, Vat1, Orc3, Ddx46, Anxa4, Cadm1, Adam23, Adamtsl5, MMU-MIR-24-1,
Klhl15, Kctd14, Slc15a2, Arl5a, Coro1a, Abhd3, Cd164, Colec12, Ugcg, Gpc1, AC141567.1, Gramd1b, Fam168a, Ubash3b, AC102874.1, Mfsd11, Cirbp, Mavs, Pbx2, Klc4, Wfdc18, Zfp467, Tnfrsf21, Cklf, Vegfa,
Shmt1, Taf7, Tigar, Trem2, Lgals1, Tmem176b, Vgll4, Mtmr7, Shc1, Pex11a, Ly75, Plbd1, Lrp11, Baiap2, Ltb, Rnf128, Rhobtb1, Cln5, Wsb2, Fgf11, Ccng1, Eif2ak4, Armcx2, Plscr1, Zmpste24,
Tmem237, Glrx, Slc18a2, Dusp9, Spag5, Oit3, Itgb5, Aqp9, Cyp2j6, Zc3h4, AC124432.1, Hexb, BC022687, Helb, Sephs2, Acsl1, Adora2b, Vps54, Fabp4, F5, Megf9, Marveld1, Emb, Slc29a3, Tle1,
Calcrl, Ets1, Cenpi, Usp6nl, Specc1, Mgst1, Mapkapk3, Serinc5, Grhl1, Tspyl4, Ptger3, Uhrf1, Kif13a, Tent4b, Fn1, Pstpip2, Ndst1, Il2rg, Pid1, Ifi202b, Galnt1, Flywch2, Asxl1, Tspan5, Clec4b1,
Ech1, Epcam, Cox6a2, Golph3, Egr2, Tspyl1, Vmp1, Qsox2, Arhgap29, Smc6, Osbpl8, Ifnar2, Cd9, Smad1, Slc16a10, Gng12, Rnf14, Apobr, Plxnb2, Rad51ap1, Pkd2, Ccl22, Gpr155, Resf1, Esco2,
Tuba1a, Kntc1, AB124611, Cd24a, Ermp1, Xdh, Kif3a, Kif11, Ccna2, Il11ra1, P2ry10, Spred1, Cyb561, Cdc40, Spef1, Alg2, Zfp770, Fam234b, Hfe, S100a8, Ch25h, Ripk3, Mfsd1, Flt1, Gmds,
Amacr, Mtmr10, MMU-MIR-106B, Cacna1d, Postn, Smarca5, Fmnl1, AC117678.2, Amdhd2, Mettl6, Coxfa4l3, Ccl17, Actn1, Folr2, Anln, Zbtb46, Fyb1, Ak8, C79407, Bid, Pmaip1, Nup50, Atrx, Insl6, Nudt16,
Ccnd1, Bmp2k, Cstb, Ero1a, AC154781.1, Acer3, Cdkl2, Arih1, Ms4a4c, Trim7, Ppic, Fam171a1, Patj, Id1, Net1, Sorbs1, Bckdhb, Cidec, Fignl1, Pbxip1, Dpp4, Klk1b22, Ptpn12, Xpot, Phgdh,
Luzp1, Angptl4, Apoe, Dock5, Zbtb1, Aig1, Ctla4, Ca6, Rcan1, Rnf13, Ttc39a, Lcor, Gla, Evl, E2f5, Irak3, Lipf, Slamf8, Smyd1, Kmo, Eif4e, Gramd2b, Serpine1, Tnfrsf18, Pisd-ps1,
Mcm4, Pcyox1, Wls, Htr2c, Kif23, Lrpap1, Pde7a, Dst, Klf7, Dapk1, Sgo2a, Bub1b, Sec14l2, Gorab, Fam20c, Esr1, Cdon, Nrros, Zcchc14, Btbd19, Top2b, Erg28, Atp6v0a1, Spire1, Pparg,
H2-Ab1, Itgb7, Prrc2b, Rilpl1, Paqr7, Abcb1a, Tfrc, Tnfrsf4, Smyd2, Sort1, Zfp560, Adamts2, Cep120, Hebp1, Clic4, Phf3, Pogk, Tubb2b, Pak1, Lpxn, Lat2, Bcat2, Arhgap10, Lactb2, AC138109.1,
Myo6, Tk1, Timp2, RP23-357I14.1, Slc7a1, Rab18, MGL1, Pam, Ly9, Sh3kbp1, Hspa12a, Gmpr, Stxbp5, Sema4a, Acbd6, Hook1, Sik3, Fnbp1l, Rarres1, Sh2d1b1, Hvcn1, Sorl1, Snn, Ctsl, Ctla2a,
Npy, Cx3cl1, H2-Ea, Slc19a2, Cd36, Mcm6, Usp2, Acaa1b, Fam107b, Arid5b, Ift81, Apobec1, Ncoa1, Ifitm6, RP23-26L6.12, Vasp, Flvcr2, Ceacam2, Foxk1, Slc12a7, AC154608.1, Acat1, Enpp6, Akr1b1, Ramp3,
Pcnt, Adam10, Creb3l1, Slmap, Mark2, Prrt1, Hectd2, Rcn2, Afap1, Arpp19, Rnf180, Pdlim1, Fbxo4, Pls3, Fam120c, Lrrk1, Oasl2, Ctse, Src, Septin9, Agmo, Rasa4, Tspo, Ldlr, Metap1,
Tmem216, Tec, Nedd9, Rlf, Slc7a4, Bcl2, Vps37b, Pik3cb, Senp2, Tmbim1, Palld, C1qa, Trf, Lrrc8a, Ehhadh, Kcnn3, Dok3, Perp, Neo1, Dock4, Cpne5, Sestd1, Armc9, Kit, Smarcc2,
Ass1, Mccc2, RP23-316J6.1, Calml4, Lpin2, Atp1b1, Tns3, Ggta1, Mylip, Myo5a, Amz1, Bin1, Ecm1, Map3k20, Morn4, Hacd1, Pitpnm1, Bcl11a, Lcorl, Enpp4, Zfp597, Btbd3, Vstm2a, Enc1, Rasgrp3,
Cenpk, Cd3g, Tgoln1, Abca1, Pou2af1, Hk1, Gbp8, Adcy7, Scamp2, Tlr1, Wwtr1, Ptgr1, Aifm2, Ifitm3, AC154660.1, Pla2g15, Skil, Olr1, Pilra, Gna13, Iffo1, Ahcyl1, Nrip1, Ang, Sec24d,
Lpin1, Cuedc2, Ckap2l, Armc8, Usp48, Arnt2, Def6, Noct, Bst1, Ezr, Tspan3, Afdn, Cxcl16, Mindy1, Ccl9, AC087556.1, Ptbp3, Fhod1, Diaph2, Fpr2, Slc39a10, Etfbkmt, Cipc, Chchd10, Lrp8,
Thbd, Ptk2b, AC123048.1, Pnpla7, Prss30, Abcc4, Tnfsf14, Hk2, Mthfd2, Ift140, Odf2, A630098A13RIK, Spsb4, Igf2bp3, 2610524H06Rik, G2e3, AI597468, B4galnt1, Rasgrp1, Zfyve26, Map4k2, Zfp608, Ifnar1, Fstl1, Mn1,
Sesn1, Clmb, Dnaaf10, Hilpda, Lyrm4, Mapk6, Serpinb9, Mtpn, Acp2, Dennd11, Batf3, Gmip, Scarb1, Galnt3, Clec5a, Lypd6b, Atp6v1c1, Tob1, 1700020N01Rik, Gpr171, Cramp1, AC119205.1, Stard4, Lmo4, Ncapd2,
Ino80c, Arhgap30, Rnase2a, 2610042L04Rik, Snx10, Slc66a2, Gas7, Pank1, Adtrp, Ctsk, Rreb1, Slc40a1, Zdhhc20, Nod1, Itih5, Slc2a3, Lgalsl, Stt3b, Atf5, Mdc1, Ceacam1, S100a6, Knop1, D630039A03Rik, Zfp1008,
Slc39a8, Fmr1, Topbp1, Hspa13, Ttc3, Endod1, Ucp3, Sptlc2, Slfn5, Ca2, Msrb2, Grb7, Fnbp1, Pf4, Arl4c, Hsd3b7, Pura, Cbfa2t3, Gsdme, Iglc2, Atm, Sdc4, Cpne2, Haus6, Frmd4a,
Smurf2, Cyth3, Atp2b1, Osbpl3, Nin, Arhgap26, Mta3, Adat3, Wee1, Sulf2, Ogt, Ang3, Cd200r1, Gsap, Htatip2, Mettl15, Gprc5b, Zfp36l2, Kctd12b, Ltb4r1, Glul, Mafb, Rbpj, Kpna4, Gucd1,
As3mt, Kctd20, Cfp, Prex1, AW549877, Tmem40, Smpdl3b, Trip13, BC046404, Gnb1, Ang4, Ift122, Casp7, Il1rl2, Mcub, Nupr1, Nav1, Pkdcc, Pigo, Scly, Dmxl2, Fabp1, Pik3ap1, Atp2a3, Sp4,
Fmnl2, Pla2g7, Naip2, Nt5e, Aph1b, Ankrd44, Cd300a, Fcgr1, Ift70b, Lpgat1, S100a1, Cd84, Arhgef39, Zranb3, Gpat3, Tceal8, Echdc1, Asah2, Hif1a, Prxl2b, Cd37, Pdxk, Mbd4, Eif2s2, Aldh2,
Hcfc1, Cald1, Cd300c2, Sdc1, Rexo2, Rbl1, BC028528, Ski, Kif22, Slc7a2, Cyb561a3, Plxnc1, Arhgef11, Xylb, Nfatc2, Mdm2, Acox1, Kcnj15, Card11, Ffar2, F11r, Ddit3, Cers2, Il16, AL646020.1,
Aurkb, B4galt6, Rfx7, Twsg1, Rfwd3, Prr5l, Serpinb6b, Slc68a1, Usf3, AC152164.3, Gas6, Anxa3, Mreg, Tspan4, Snx6, Ttc7, Rap1gap2, Angpt2, Mir93, Irak1bp1, Mmp13, Ocln, Plk3, Ccn3, Ncapd3,
Serinc1, Speg, Ctsb, H2bc21, Ppp1r18, Fpr1, Meis1, Cdc42se2, Stmn1, Slc25a13, Lima1, Tnfrsf23, Plk2, Tmem245, Timp1, Fcgr2b, Sdcbp, Brca1, Shprh, Hltf, Ybx3, Trim35, Dut, C3ar1, Ccl5,
Acsbg3, Prnp, Cxcr6, Adam19, Tmem37, Adipor2, Ppp1r9a, Ermardl2, AC161461.1, St6gal1, Phka2, Cd80, Slc6a4, X99384, Map2k5, Mcm3, Marcks, Oxsr1, Dbp, Arhgap15, Tsc22d2, Ddx43, Adarb1, Tuba4a, Ca4,
Csnk1e, CT030728.1, AC129222.1, Trappc6b, Ndufaf1, Xrcc5, Zfp451, Abcc3, Itgal, RP23-346N8.2, Dock10, Phlpp2, Cyp4f16, Smc2, Phf2, Adam8, Tacc3, BC021614, Ndc1, Epsti1, H2-Aa, Tnfsf13b, Rab11fip5, Cd302, Cep55,
Cxcr3, Peak1, Tmem51, Mki67, Zdhhc14, Nfatc1, Gnb4, P2ry10b, Kdm7a, Slc11a1, Mcemp1, Fyco1, Stil, Tlnrd1, Parn, Pde8b, Sash3, Dbi, Csf1, Zfp507, Tenm4, L3mbtl3, Eif2ak3, Ahr, Frmd4b,
Dhrs13, Adrb1, Melk, Cpeb1, Arhgef2, AC124681.1, Ppt1, GM11162, AC118721.1, Tnfrsf1b, Hk3, Pnpla8, Tacc2, RP23-309E11.3, Gimap6, Il10rb, Treml2, Tab3, Cxcl14, Abhd17c, Dynlt3, Myh9, ADSS, AC158155.1, Cd28,
Il17ra, Pygl, Mras, RP23-103D7.2, Pld2, Acaa1a, Guca1a, Tcf7l2, Cd59a, Wfdc17, Mical2, Cyp4f18, Ppp2r1b, Gramd1c, Atp8b2, Tirap, Ndfip1, Mettl1, Socs6, Plk4, Spart, Rexo5, Runx3, Gpcpd1, Ece1,
Etl4, Snap23, Sgms1, Klra2, Arl13b, Htra2, Ldhb, Slc22a4, Plpp3, Znrf3, Lck, Fcgrt, Lgmn, Tcra, Ccnb2, Ankrd33b, Abhd15, Socs5, Coa6, Rif1, Dynlt2b, Cdc25b, Ms4a7, Ccdc82, RP23-354L12.1,
Chac2, Fkbp1a, Rapgef6, Tmem65, Sult2b1, Lims1, Slc23a2, Cd47, Slc27a1, Mfge8, Etv5, Mical1, Capsl, Stac2, Nup54, Lair1, Zbtb4, Acsl3, Pkp2, Rab38, Prim1, Gcsam, Mical3, RP23-332L17.4, Enho,
Tor3a, AC140349.1, Aoah, Emp1, Cibar1, Ccdc71l, Birc5, Slc7a7, Ect2, Efr3a, Tbc1d10c, AC140190.1, Arrb1, Tmem268, BC013712, Vps35, Ppp1r13b, Oxct1, Tcirg1, Ldlrad3, Ipmk, Mak, Rffl, Gpr160, Marchf4,
Stx11, Tgm2, S1pr1, Ppcdc, Bmf, Rps6ka5, Slc12a2, Mob3b, Chac1, Vav2, Lhfpl2, Fgl2, Lpar4, Fggy, Egr1, AL672084.1, Plpp2, AC133585.1, Cks1b, Arhgap31, Rassf8, Gtpbp1, Prkdc, Rhoc, Brpf1,
Coro6, H3c13, Hal, Fastkd5, Cd44, Il4i1, Arrb2, Cdk18, Sars1, Fads1, Cyp4f37, Nostrin, Bex1, Bcor, Polr1h, Vcam1, Slco3a1, Atp10a, Ralb, Bcas1, AL606904.2, Ppp1r3d, Tes, Septin3, Grn,
1700025G04Rik, AC133159.1, E2f7, Adgrg6, Chsy1, Insig1, Rbp4, Ikbip, Pygo2, Adss1, Phtf2, Camk2g, Hopx, RP23-184N11.4, Treml6, Snx16, AL603745.1, Snx8, Mmp12, Ctcf, Cracd, Frk, Hspa4l, Mfsd6, Bmx,
Zfp810, Gng2, Stard9, Clec16a, Lamp2, Chst15, Ffar4, Mt1, Fmo5, Itpripl2, Ift25, Arid2, Nr3c2, Rhof, Cfl2, Cd209a, L1cam, C1qc, Ccpg1, Nrg4, Ccr5, Svil, Pde4dip, Spry2, Slc52a3,
Lrch1, Atrnl1, BC031353, Ldlrap1, Cib2, Tmsb15b1, Nrm, Pstpip1, Lrp4, Cbr2, Bub1, Akr1b8, Dram1, Bcl2l1, Sipa1l3, Gsr, Strip2, Hic2, Cmbl, Otud1, Rnase2b, Basp1, Ptpn22, Mbnl3, Slc38a6,
Chchd4, Ncor2, Ggh, Klk1b11, Ccr7, Ptger4, Aarsd1, Zfp422, Pde7b, Tesk2, Nusap1, Cdo1, Slc7a8, Arl2, Aspm, Med14, Tgs1, Plp2, Cenpv, Optn, Cdc42ep3, Kynu, Ccl12, Csf2rb2, Lrrfip1,
Il1rl1, Chic2, Gstk1, Ebi3, Aph1c, Itsn1, Ptpro, Ankrd11, Gins2, Peli2, Maff, Limd2, P2ry13, Serpinb8, Syngr1, Chil4, Cstf2, P2ry1, Cyp51, Chd9, Tbc1d9, Ctsa, Fam199x, Serpinb6a, Fbxo30,
Neurl1b, Niban1, Tpi1, Clmp, Slc37a2, Gcsh, Lta4h, 1600014C10Rik, Ppp1r12b, Cyp27a1, Cdh1, Pfkfb4, Acot1, C130050O18Rik, Gpr132, Ncapg, Nufip2, Pycard, Flvcr1, Lzts3, C2cd5, Itgae, Dido1, Rai14, Nat9,
Rgs18, Atp6v1h, Ints12, Mmp19, Hdac10, Dgat1, Kif18a, AW112010, Slc9a6, Naip5, Nfix, Hnmt, Pea15a, Rpa1, Hcar2, Sh3glb1, Leng9, E2f8, Otulinl, Fam234a, Arhgap39, Mlf1, Il3ra, Acin1, Cyp2r1,
Hck, Maged1, Rrm1, Vrk1, Mmd, Eno1, C2, Gata3, Klrd1, Rab29, Pnpla5, Rpl5, Ccr2, Tmem243, Prdx6, Arhgap6, Msr1, Nr4a2, Prkar2b, AC121866.1, Traf1, Ptgir, Pxmp4, Spsb1, Ogfrl1,
Daam1, Treml4, F13a1, Pabir2, Runx2, Cox6b2, Slc2a1, Il1r2, Tent5c, Nol4l, AC163389.1, Btla, S100a4, Abhd5, Dbf4, Fgd6, Eif1a, Pwwp3b, Tifab, Pmp22, Rps4l, Tbc1d8, Trip4, Abcg1, Nln,
Cab39, Lepr, Aars1, Cnn2, Reep5, Cacnb4, Alkbh7, AC119204.1, Top1, Cfh, Rsrp1, Ccdc86, Fbxl2, Fchsd2, Prdx2, 4933430I17Rik, Eno2, RP23-344H22.1, Slc41a2, Cmklr1, Pwwp3a, NAT6, C1galt1, Unc119, Ikbke,
Vwf, Trim37, Man1a, Slamf7, Dmd, Scd1, Srsf1, Ifi205, Pclaf, Ptprcap, Arhgap11a, Dnmt3a, Rpia, Cd86, Ehbp1, Rpgrip1, Etv1, Rims3, Grap2, Kank3, Rassf3, Gpr68, Abcd2, Tmx4, Gng11,
Bbx, Pdzd8, Hip1, Plcg2, Oas1a, B3galnt1, Sik1, Gtsf1, Tnfrsf11a, Slco2b1, Adcy3, Lacc1, Sipa1l1, Prkcb, AC093339.1, Arhgap9, Poglut3, Tmem238, Kmt2e, Pdpn, Ahcyl2, Rraga, Slc41a1, Tbc1d9b, Id2,
Asb4, Mycbp2, Sik2, Gpr65, Nucb2, Dip2c, Tcf19, Git2, Trib3, Abcg3, Selp, Sclt1, Ikzf1, Arid5a, Marveld2, Pxylp1, Igf1, Diaph1, Nlrx1, Maf, SIGLEC5, Igf2bp2, Papss2, Fgr, Lpar1,
Glb1, Sir2l1, Akt3, Mxd3, Chd5, Cttnbp2nl, Lims2, Chd7, Cenpf, Fmnl3, Sfpq, Rell1, Tlr2, Stx6, Spn, Naglu, Itga4, Gda, Tjp2, Fscn1, Adi1, Dipk1a, Ubr5, Deptor, Acsl4,
Cass4, Flrt2, Gpr183, Uap1l1, Gask1b, Sh3d19, Gabarapl1, Ifitm1, Krt79, Ly6d, Cnn3, C4b, Lsr, Ifitm10, Gng10, Clec4d, Shb, Abhd6, Cd40, Idi1, Cyfip2, Erf, Ripor2, Atxn1, Cd79b,
Plekho1, AC109142.1, Alcam, Gpt2, Sdf4, Lbh, Ccnd2, Dgkg, Tmpo, Sema6d, Adgrl3, Clint1, Yaf2, Pacc1, Ift57, Pon2, Tnfsf12, Slfn8, Ccdc102a, Sell, Hivep3, Asns, Rpusd3, Pld1, Cd2,
Syde2, Il18, Matn2, Syn1, Ltbp3, Ppp1r12a, Pex16, Gpnmb, Tamalin, Esd, Rab44, Greb1, Rabgap1l, Nck2, Trip6, Pbk, Naip1, Bltp3b, Nfia, Thbs1, Papss1, Lonrf1, Stk26, Rassf4, Entrep1,
Fam217b, Abca9, Ccdc50, Klrb1b, Ppip5k1, Igf2r, Sms, Eml4, Hmgn3, Dnajc15, Trp53i13, Acss1, Ckap4, C230096C10RIK, Gstm2, Cd38, Gramd4, Hspb7, Mctp2, Cenph, Snrk, Chid1, Rtn4, Zcchc7, Gcnt2,
Cyb5r1, AL606909.1, Parp4, Srpk2, RP23-175C13.1, AC152453.1, Taldo1, Dusp4, Dlg3, Upp1, Fcna, Ephx1, Acaca, Dpy19l3, Arl8b, Card19, Depdc7, Sema3e, Ramp1, Sh3bgrl2, Alox5, Ninj1, Serpinb1a, Tgfbr1, Arl4a,
AC171108.1, Cd151, Prkch, Dnajb9, Klra3, Lrig3, Mgam, Gab3, Aebp2, Ptk2, Mgat5, Rcsd1, Tns4, Fam117a, Icos, Ank, Kitl, Zxdb, Hs3st3b1, Atad5, RP23-205D10.4, Prkar1b, Nceh1, Slc31a1, H2az2,
Manba, Cdc50b, Slc16a1, Coro2b, Abr, Samhd1, Dnajb13, Csad, Itgam, St6galnac4, Ssh2, Klhdc4, Plxna1, Gypc, Plet1, St18, Abcb4, Ccne2, Hpse, Map3k5, Cpne8, Cdk14, Cdc42ep5, Anpep, Dcbld2,
Dbndd2, Clca1, Uvssa, Rere, AC158402.1, Eps8, Cd300lb, Mcf2l, Il7r, Tyro3, Bdh1, Bhlhb9, Vcl, St3gal5, Matk, Dnmt1, C5ar1, Itprip, Impa2, Syne2, Fnip2, Trem1, Mkrn1, Vasn, Bank1,
C1qb, Hivep1, Emilin1, Atxn7l1, Odc1, Baz1a, Eid2, A630001G21Rik, Far1, Sptssa, Azin1, Klrg1, Ighm, Il17d, Hipk1, Pdgfa, Plac8, Apbb2, Atad2, Slc9a2, Met, Ly6a, Timd4, Pdlim4, Satb1,
Rsf1, Tmcc3, Rrm2, Cpq, Fam89a, Rcn1, Plekhg3, Axl, Sbsn, Kcnn4, Hpgds, AC140336.1, Asph, Mgl2, Tex9, Irf4, N4bp1, Adam22, Scpep1, Gmcl1, Mgat4a, Kcne3, Blnk, Spp1, Prc1,
Wfs1, Aldoc, Tiam1, Hdac9, Akap7, Syce2, Ltc4s, P2rx4, Dmac1, Enpp1, Mir1931, Gspt2, RP23-290B5.9, Fry, Rragd, Fam53b, Prdm1, Dip2b, Pdlim7, RP24-127M20.2, Bcar3, Snx1, Bzw2, Gimap8, Akap13,
Tnfrsf13b, Runx1, Sel1l3, AC161876.1, Shcbp1, Nup210, Cdyl, Scarb2, Got1, Kcnq1, Nsmaf, Cenpe, Gas2l3, Adgre5, Ciita, Tox4, Reps2, Krt19, Ndrg1, Ctla2b, AL607072.1, Plau, Id3, Myd88, Metrnl
